# alrestatin

Organism: Homo sapiens
Source: DSigDB
Evidence: ChEMBL activity

Targets (1):
- HSD17B10 (hydroxysteroid 17-beta dehydrogenase 10): Potency 31622.8 nM
